Zfp937
Mus musculus, miEAA, miRTarBase mature

microRNAs (8):
- mmu-miR-145a-5p
- mmu-miR-181a-5p
- mmu-miR-1931
- mmu-miR-199a-5p
- mmu-miR-2861
- mmu-miR-3091-3p
- mmu-miR-452-5p
- mmu-miR-692
